Kdm1a (lysine (K)-specific demethylase 1A) (part 5 of 5)
Mus musculus, TFLink, small- and large-scale evidence

Targets, continued:
Sox13, Sox14, Sox15, Sox17, Sox21, Sox30, Sox4, Sox5, Sox6, Sox8, Sox9, Sp1, Sp100, Sp110, Sp2, Sp3, Sp4, Sp5, Sp6, Sp7, Sp9, Spa17, Spaca1, Spaca4, Spaca6,
Spaca9, Spag1, Spag16, Spag4, Spag5, Spag6, Spag7, Spag9, Sparc, Sparcl1, Spart, Spast, Spata1, Spata13, Spata17, Spata2, Spata20, Spata22, Spata24, Spata25, Spata2l, Spata3, Spata31d1e, Spata31e2, Spata32,
Spata33, Spata4, Spata45, Spata6, Spata6l, Spata7, Spata9, Spats1, Spats2, Spats2l, Spc24, Spc25, Spcs1, Spcs2, Spcs3, Spdl1, Spdya, Spdye4b, Specc1, Specc1l, Spef1, Spef1l, Spef2, Speg, Spesp1,
Spg11, Spg21, Spg7, Sphk1, Sphk2, Spi1, Spic, Spice1, Spidr, Spin1, Spin4, Spindoc, Spink10, Spink2, Spink4, Spint1, Spint2, Spire1, Spire2, Spmap2, Spmap2l, Spmip11, Spmip2, Spmip7, Spmip8,
Spn, Spns1, Spns2, Spns3, Spo11, Spock1, Spon1, Spon2, Spop, Spopl, Spout1, Spp1, Sppl2a, Sppl2b, Sppl3, Spr, Spred1, Spred2, Spred3, Spring1, Sprn, Sprr1a, Sprtn, Spry1, Spry2,
Spry4, Spryd3, Spryd4, Spryd7, Spsb1, Spsb2, Spsb3, Spsb4, Spta1, Sptan1, Sptb, Sptbn1, Sptbn4, Sptlc1, Sptlc2, Sptssa, Sptssb, Spty2d1, Sqle, Sqor, Sqstm1, Sra1, Srarp, Srbd1, Src,
Srcap, Srcin1, Srd5a1, Srd5a3, Srebf1, Srebf2, Srek1ip1, Srf, Srfbp1, Srgap1, Srgap2, Srgap3, Srgn, Sri, Srl, Srm, Srms, Srp14, Srp19, Srp68, Srp72, Srp9, Srpk1, Srpk2, Srpra,
Srprb, Srr, Srrd, Srrm1, Srrm2, Srrm3, Srrm4, Srrt, Srsf1, Srsf10, Srsf11, Srsf2, Srsf3, Srsf4, Srsf5, Srsf6, Srsf7, Srsf9, Srxn1, Ss18, Ss18l1, Ss18l2, Ssb, Ssbp1, Ssbp2,
Ssbp3, Ssbp4, Ssc4d, Ssc5d, Ssh1, Ssh2, Ssmem1, Ssna1, Sspn, Sspo, Ssr1, Ssr2, Ssr3, Ssr4, Ssrp1, Sstr2, Sstr4, Ssu72, Ssx2ip, St13, St14, St3gal2, St3gal3, St3gal4, St3gal5,
St3gal6, St6gal1, St6gal2, St6galnac2, St6galnac3, St6galnac4, St6galnac6, St7, St7l, St8sia1, St8sia2, St8sia3, St8sia4, St8sia5, St8sia6, Stab1, Stac, Stac2, Stac3, Stag1, Stag2, Stag3, Stam, Stam2, Stambp,
Stambpl1, Stap1, Stap2, Stard10, Stard13, Stard3, Stard3nl, Stard4, Stard5, Stard6, Stard7, Stard8, Stard9, Stat3, Stat5a, Stat5b, Stat6, Stau1, Stau2, Stbd1, Stc2, Steap1, Steap2, Steap3, Steap4,
Stil, Stim1, Stim2, Stimate, Sting1, Stip1, Stk10, Stk11, Stk11ip, Stk16, Stk17b, Stk24, Stk25, Stk26, Stk3, Stk31, Stk32a, Stk32c, Stk33, Stk35, Stk36, Stk38, Stk38l, Stk39, Stk4,
Stk40, Stkld1, Stmn1, Stmnd1, Stn1, Stom, Stoml1, Stoml2, Stoml3, Ston1, Ston2, Stox1, Stox2, Stpg1, Stpg2, Stpg4, Stra6, Stra8, Strada, Stradb, Strap, Strbp, Strip1, Strip2, Strn3,
Strn4, Stt3a, Stt3b, Stub1, Stum, Stx11, Stx12, Stx16, Stx17, Stx18, Stx1a, Stx1b, Stx2, Stx3, Stx4a, Stx5a, Stx6, Stx7, Stx8, Stxbp1, Stxbp2, Stxbp3, Stxbp4, Stxbp5, Stxbp5l,
Stxbp6, Styk1, Styx, Styxl1, Styxl2, Sub1, Sucla2, Suclg1, Suclg2, Sucnr1, Suco, Suds3, Sufu, Sugct, Sugp1, Sugp2, Sugt1, Sulf1, Sulf2, Sult1a1, Sult2b1, Sult5a1, Sult6b1, Sumf1, Sumf2,
Sumo1, Sumo2, Sumo3, Sun1, Sun2, Suox, Supt16, Supt20, Supt3, Supt4a, Supt5, Supt6, Supt7l, Supv3l1, Surf1, Surf2, Surf4, Surf6, Susd1, Susd3, Susd4, Susd6, Suv39h1, Suv39h2, Suz12,
Svbp, Svil, Svip, Svop, Swap70, Swi5, Swsap1, Swt1, Syap1, Syce1, Syce1l, Syce2, Syce3, Sycp1, Sycp2, Sycp3, Syde1, Syde2, Syf2, Syk, Sympk, Syn1, Syn2, Syn3, Sync,
Syncrip, Syndig1, Syndig1l, Syne1, Syne2, Syne3, Syngap1, Syngr1, Syngr2, Syngr3, Syngr4, Synj1, Synj2, Synj2bp, Synm, Synpo, Synpo2, Synpo2l, Synpr, Synrg, Syp, Sypl1, Sypl2, Sys1, Syt1,
Syt10, Syt11, Syt12, Syt13, Syt14, Syt15, Syt16, Syt2, Syt3, Syt5, Syt6, Syt7, Syt8, Syt9, Sytl1, Sytl3, Syvn1, Szrd1, Szt2, Taar3, Taar6, Tab1, Tab2, Tab3, Tac2,
Tac4, Tacc1, Tacc2, Tacc3, Taco1, Tada1, Tada2a, Tada2b, Tada3, Taf1, Taf10, Taf11, Taf12, Taf13, Taf15, Taf1a, Taf1b, Taf1c, Taf1d, Taf3, Taf4, Taf4b, Taf5, Taf5l, Taf6,
Taf6l, Taf7, Taf7l2, Taf8, Taf9, Tafa2, Tafa3, Tafa4, Tafa5, Tagap, Tagap1, Tagln, Tagln2, Tal1, Tal2, Taldo1, Tamalin, Tamm41, Tanc1, Tanc2, Tango2, Tango6, Tank, Taok1, Taok2,
Taok3, Tap1, Tap2, Tapbp, Tapbpl, Tapt1, Tarbp1, Tarbp2, Tardbp, Tarm1, Tars1, Tars2, Tars3, Tas1r1, Tas2r41, Tasor, Tasor2, Tasp1, Tatdn1, Tatdn2, Tatdn3, Tax1bp1, Tax1bp3, Taz, Tbata,
Tbc1d1, Tbc1d10a, Tbc1d10b, Tbc1d10c, Tbc1d12, Tbc1d13, Tbc1d14, Tbc1d15, Tbc1d16, Tbc1d17, Tbc1d19, Tbc1d2, Tbc1d20, Tbc1d22a, Tbc1d22b, Tbc1d23, Tbc1d24, Tbc1d25, Tbc1d2b, Tbc1d31, Tbc1d32, Tbc1d4, Tbc1d5, Tbc1d7, Tbc1d8,
Tbc1d8b, Tbc1d9, Tbc1d9b, Tbca, Tbcb, Tbcc, Tbccd1, Tbcd, Tbcel, Tbck, Tbk1, Tbkbp1, Tbl1x, Tbl1xr1, Tbl2, Tbl3, Tbp, Tbpl1, Tbr1, Tbrg1, Tbrg4, Tbx1, Tbx15, Tbx18, Tbx19,
Tbx2, Tbx20, Tbx3, Tbx4, Tbx6, Tbxa2r, Tbxas1, Tc2n, Tcaf1, Tcaf2, Tcaim, Tcam1, Tcea1, Tcea2, Tcea3, Tceal1, Tceal3, Tceal8, Tceal9, Tceanc, Tceanc2, Tcerg1, Tcf12, Tcf15, Tcf19,
Tcf20, Tcf24, Tcf25, Tcf3, Tcf4, Tcf7, Tcf7l2, Tcfl5, Tchp, Tcim, Tcirg1, Tcn2, Tcof1, Tcp1, Tcp11, Tcp11l1, Tcp11l2, Tcta, Tcte2, Tctn1, Tctn3, Tdg, Tdh, Tdp1, Tdp2,
Tdrd1, Tdrd12, Tdrd3, Tdrd5, Tdrd6, Tdrd7, Tdrd9, Tdrkh, Tdrp, Tead2, Tead3, Tec, Tecpr1, Tecpr2, Tecr, Tecta, Tedc1, Tedc2, Teddm2, Tef, Tefm, Tek, Tekt1, Tekt2, Tekt5,
Telo2, Ten1, Tenm2, Tenm3, Tenm4, Tent2, Tent4a, Tent4b, Tent5a, Tent5b, Tent5c, Tent5d, Tep1, Tepsin, Terb1, Terf1, Terf2, Terf2ip, Tert, Tes, Tesc, Tesk1, Tesk2, Tesmin, Tespa1,
Tet1, Tet2, Tet3, Tex10, Tex12, Tex13c2, Tex14, Tex15, Tex19.1, Tex2, Tex22, Tex26, Tex261, Tex264, Tex29, Tex30, Tex38, Tex46, Tex50, Tex52, Tex9, Tfam, Tfap2c, Tfap4, Tfb1m,
Tfb2m, Tfcp2, Tfcp2l1, Tfdp1, Tfdp2, Tfe3, Tfeb, Tff2, Tfg, Tfip11, Tfpi, Tfpt, Tfr2, Tfrc, Tg, Tgds, Tgfa, Tgfb1, Tgfb1i1, Tgfb2, Tgfb3, Tgfbi, Tgfbr1, Tgfbr2, Tgfbr3,
Tgfbrap1, Tgif1, Tgif2, Tgm2, Tgm5, Tgoln1, Tgs1, Tgtp1, Tgtp2, Tha1, Thada, Thap1, Thap11, Thap12, Thap2, Thap3, Thap4, Thap7, Thbd, Thbs1, Thbs2, Thbs3, Them4, Them5, Them6,
Themis, Themis2, Thg1l, Thnsl1, Thnsl2, Thoc1, Thoc2, Thoc2l, Thoc3, Thoc6, Thoc7, Thop1, Thpo, Thra, Thrap3, Thrb, Thsd1, Thsd4, Thsd7a, Thsd7b, Thtpa, Thumpd1, Thumpd2, Thumpd3, Thy1,
Thyn1, Tia1, Tial1, Tiam1, Tiam2, Ticam1, Ticam2, Ticrr, Tifa, Tigar, Tigd2, Tigd3, Tigd5, Tigit, Timcc, Timeless, Timm10, Timm10b, Timm13, Timm17a, Timm17b, Timm21, Timm22, Timm23, Timm29,
Timm44, Timm50, Timm8a1, Timm8b, Timm9, Timmdc1, Timp1, Timp2, Timp3, Tinag, Tinagl1, Tinf2, Tiparp, Tipin, Tiprl, Tirap, Tjap1, Tjp1, Tjp2, Tjp3, Tk1, Tk2, Tkt, Tktl2, Tlcd1,
Tlcd2, Tlcd3a, Tlcd3b, Tlcd4, Tlcd5, Tle1, Tle2, Tle3, Tle4, Tle5, Tle6, Tlk1, Tlk2, Tll1, Tll2, Tln1, Tln2, Tlnrd1, Tlr1, Tlr12, Tlr3, Tlr4, Tlr6, Tlr7, Tlr8,
Tlr9, Tm2d1, Tm2d2, Tm2d3, Tm4sf1, Tm4sf5, Tm6sf1, Tm6sf2, Tm7sf2, Tm7sf3, Tm9sf1, Tm9sf2, Tm9sf3, Tm9sf4, Tma16, Tma7, Tmbim1, Tmbim4, Tmbim6, Tmc3, Tmc4, Tmc5, Tmc6, Tmc7, Tmc8,
Tmcc1, Tmcc2, Tmcc3, Tmco1, Tmco4, Tmco6, Tmed1, Tmed10, Tmed2, Tmed3, Tmed4, Tmed5, Tmed6, Tmed7, Tmed8, Tmed9, Tmeff1, Tmeff2, Tmem100, Tmem101, Tmem106a, Tmem106b, Tmem106c, Tmem107, Tmem108,
Tmem109, Tmem11, Tmem115, Tmem116, Tmem117, Tmem119, Tmem120a, Tmem120b, Tmem121b, Tmem123, Tmem126a, Tmem126b, Tmem127, Tmem128, Tmem129, Tmem130, Tmem131, Tmem131l, Tmem132a, Tmem132b, Tmem132c, Tmem132d, Tmem132e, Tmem135, Tmem138,
Tmem139, Tmem140, Tmem141, Tmem143, Tmem144, Tmem145, Tmem147, Tmem14a, Tmem14c, Tmem150a, Tmem150b, Tmem151a, Tmem151b, Tmem154, Tmem156, Tmem158, Tmem160, Tmem161a, Tmem161b, Tmem163, Tmem164, Tmem165, Tmem167, Tmem167b, Tmem168,
Tmem169, Tmem170, Tmem170b, Tmem175, Tmem176a, Tmem176b, Tmem177, Tmem178, Tmem178b, Tmem179, Tmem179b, Tmem18, Tmem181a, Tmem183a, Tmem184b, Tmem184c, Tmem185a, Tmem185b, Tmem186, Tmem19, Tmem191, Tmem192, Tmem196, Tmem198, Tmem198b,
Tmem200a, Tmem200b, Tmem201, Tmem202, Tmem203, Tmem204, Tmem205, Tmem208, Tmem209, Tmem214, Tmem215, Tmem216, Tmem217, Tmem217b, Tmem218, Tmem219, Tmem220, Tmem221, Tmem222, Tmem223, Tmem225, Tmem229b, Tmem230, Tmem231, Tmem232,
Tmem234, Tmem237, Tmem238, Tmem240, Tmem242, Tmem243, Tmem245, Tmem248, Tmem25, Tmem253, Tmem255a, Tmem256, Tmem258, Tmem259, Tmem26, Tmem260, Tmem263, Tmem266, Tmem267, Tmem268, Tmem270, Tmem273, Tmem33, Tmem35b, Tmem37,
Tmem38a, Tmem38b, Tmem39a, Tmem39b, Tmem40, Tmem41a, Tmem41b, Tmem42, Tmem43, Tmem44, Tmem45a, Tmem47, Tmem50a, Tmem50b, Tmem51, Tmem52, Tmem53, Tmem54, Tmem59, Tmem59l, Tmem60, Tmem62, Tmem63a, Tmem63b, Tmem63c,
Tmem64, Tmem65, Tmem67, Tmem68, Tmem69, Tmem70, Tmem71, Tmem74, Tmem74b, Tmem79, Tmem80, Tmem82, Tmem86a, Tmem86b, Tmem87a, Tmem87b, Tmem8b, Tmem9, Tmem91, Tmem94, Tmem97, Tmem98, Tmem9b, Tmf1, Tmie,
Tmigd3, Tmod1, Tmod3, Tmod4, Tmpo, Tmppe, Tmprss13, Tmsb10, Tmsb15b1, Tmsb15l, Tmsb4x, Tmt1a, Tmt1a2, Tmt1a3, Tmt1b, Tmtc1, Tmtc2, Tmtc3, Tmtc4, Tmub1, Tmub2, Tmx1, Tmx2, Tmx3, Tmx4,
Tnc, Tnf, Tnfaip1, Tnfaip2, Tnfaip3, Tnfaip6, Tnfaip8, Tnfaip8l1, Tnfaip8l2, Tnfrsf10b, Tnfrsf11a, Tnfrsf11b, Tnfrsf12a, Tnfrsf13b, Tnfrsf13c, Tnfrsf14, Tnfrsf18, Tnfrsf19, Tnfrsf1a, Tnfrsf1b, Tnfrsf21, Tnfrsf22, Tnfrsf23, Tnfrsf26, Tnfrsf8,
Tnfrsf9, Tnfsf10, Tnfsf11, Tnfsf12, Tnfsf13, Tnfsf14, Tnfsf8, Tnfsf9, Tnfsfm13, Tnik, Tnip1, Tnip2, Tnk1, Tnk2, Tnks, Tnks2, Tnnc1, Tnni1, Tnni2, Tnni3, Tnnt1, Tnnt2, Tnnt3, Tnp2, Tnpo1,
Tnpo2, Tnpo3, Tnr, Tnrc18, Tnrc6a, Tnrc6b, Tnrc6c, Tns1, Tns3, Tns4, Tob1, Tob2, Toe1, Togaram1, Togaram2, Tollip, Tom1, Tom1l1, Tom1l2, Tomm20, Tomm20l, Tomm22, Tomm34, Tomm40, Tomm40l,
Tomm5, Tomm6, Tomm7, Tomm70a, Tomt, Top1, Top1mt, Top2a, Top2b, Top3a, Top3b, Top6bl, Topaz1, Topbp1, Topors, Tor1a, Tor1aip1, Tor1aip2, Tor1b, Tor2a, Tor3a, Tor4a, Tox, Tox2, Tox3,
Tox4, Tp63, Tpbg, Tpbgl, Tpcn1, Tpcn2, Tpd52, Tpd52l1, Tpd52l2, Tpgs1, Tpgs2, Tph2, Tpi1, Tpk1, Tpm1, Tpm2, Tpm3, Tpm4, Tpmt, Tpp1, Tpp2, Tppp, Tppp3, Tpr, Tpra1,
Tprg1l, Tprkb, Tprn, Tpst1, Tpst2, Tpt1, Tpx2, Tra2a, Tra2b, Trabd, Trabd2b, Tradd, Traf1, Traf2, Traf3, Traf3ip2, Traf3ip3, Traf4, Traf5, Traf6, Traf7, Trafd1, Traip, Traj32, Traj38,
Traj39, Traj41, Traj42, Traj57, Trak1, Trak2, Tram1, Tram2, Trank1, Trap1, Trap1a, Trappc1, Trappc10, Trappc11, Trappc12, Trappc13, Trappc14, Trappc2, Trappc2b, Trappc2l, Trappc3, Trappc3l, Trappc4, Trappc6a, Trappc6b,
Trappc8, Trappc9, Trarg1, Trat1, Trav1, Trav10d, Trav10n, Trav12-1, Trav12-3, Trav13-2, Trav13-5, Trav13d-4, Trav13n-4, Trav14-1, Trav14n-3, Trav15-1-dv6-1, Trav16, Trav16d-dv11, Trav16n, Trav17, Trav18, Trav2, Trav23, Trav3-1, Trav3-3,
Trav3-4, Trav4-4-dv10, Trav5-1, Trav6-1, Trav6-2, Trav6-3, Trav6d-4, Trav6n-6, Trav7-1, Trav7d-4, Trav7n-4, Trav8-1, Trav8d-2, Trav8n-2, Trav9-2, Trbc2, Trbj1-1, Trbj1-2, Trbj1-3, Trbj1-4, Trbj1-5, Trbj2-1, Trbj2-2, Trbv1, Trbv12-1,
Trbv12-2, Trbv13-2, Trbv13-3, Trbv14, Trbv15, Trbv16, Trbv19, Trbv2, Trbv20, Trbv23, Trbv3, Trbv31, Trbv5, Trdj1, Trdmt1, Trdv1, Trdv2-2, Trdv5, Trem1, Trem2, Treml2, Treml4, Treml6, Trex1, Trf,
Trgc4, Trgv2, Trgv3, Trgv4, Trgv6, Trgv7, Trh, Trhde, Triap1, Trib1, Trib2, Trib3, Trim11, Trim12a, Trim12c, Trim13, Trim14, Trim15, Trim16, Trim17, Trim2, Trim21, Trim23, Trim24, Trim25,
Trim26, Trim27, Trim28, Trim3, Trim30a, Trim30b, Trim30d, Trim32, Trim34a, Trim35, Trim36, Trim37, Trim39, Trim41, Trim44, Trim45, Trim46, Trim47, Trim55, Trim56, Trim59, Trim6, Trim62, Trim63, Trim65,
Trim67, Trim68, Trim69, Trim7, Trim71, Trim72, Trim8, Trim80, Trio, Triobp, Trip10, Trip11, Trip12, Trip13, Trip4, Trip6, Triqk, Trir, Trit1, Trmo, Trmt1, Trmt10a, Trmt10b, Trmt10c, Trmt11,
Trmt112, Trmt13, Trmt1l, Trmt2a, Trmt2b, Trmt44, Trmt5, Trmt6, Trmt61a, Trmt9b, Trmu, Trnau1ap, Trnp1, Trnt1, Troap, Trp53, Trp53bp1, Trp53bp2, Trp53i11, Trp53i13, Trp53inp1, Trp53inp2, Trp53rka, Trp53rkb, Trp73,
Trpa1, Trpc1, Trpc3, Trpc4, Trpc4ap, Trpc7, Trpm1, Trpm2, Trpm4, Trpm6, Trpm7, Trpm8, Trps1, Trpt1, Trpv1, Trpv2, Trpv4, Trpv5, Trrap, Trub1, Trub2, Tsacc, Tsc1, Tsc2, Tsc22d1,
Tsc22d2, Tsc22d3, Tsc22d4, Tsen15, Tsen2, Tsen34, Tsen54, Tsfm, Tsg101, Tsga10, Tshr, Tshz1, Tshz3, Tsku, Tsn, Tsnax, Tsnaxip1, Tspan1, Tspan11, Tspan12, Tspan13, Tspan14, Tspan15, Tspan17, Tspan2,
Tspan3, Tspan31, Tspan32, Tspan33, Tspan4, Tspan5, Tspan6, Tspan8, Tspan9, Tspear, Tspo, Tspo2, Tspoap1, Tspyl1, Tspyl2, Tspyl3, Tspyl4, Tsr1, Tsr2, Tsr3, Tssc4, Tssk3, Tssk4, Tssk6, Tst,
Tstd1, Tstd2, Tstd3, Ttbk1, Ttbk2, Ttc1, Ttc12, Ttc13, Ttc14, Ttc16, Ttc17, Ttc19, Ttc21a, Ttc21b, Ttc23, Ttc23l, Ttc24, Ttc27, Ttc28, Ttc3, Ttc32, Ttc33, Ttc34, Ttc38, Ttc39a,
Ttc39b, Ttc39d, Ttc4, Ttc41, Ttc5, Ttc7, Ttc7b, Ttc8, Ttc9, Ttc9b, Ttc9c, Ttf1, Ttf2, Tti1, Tti2, Ttk, Ttl, Ttll1, Ttll11, Ttll12, Ttll13, Ttll4, Ttll5, Ttll6, Ttll7,
Ttll8, Ttll9, Ttn, Ttpa, Ttpal, Ttyh1, Ttyh2, Ttyh3, Tub, Tuba1a, Tuba1b, Tuba1c, Tuba3a, Tuba4a, Tuba8, Tubb2a, Tubb2b, Tubb3, Tubb4b, Tubb5, Tubb6, Tubd1, Tube1, Tubg1, Tubg2,
Tubgcp2, Tubgcp3, Tubgcp4, Tubgcp5, Tubgcp6, Tufm, Tuft1, Tulp1, Tulp2, Tulp3, Tulp4, Tunar, Tusc1, Tusc2, Tusc3, Tut1, Tut4, Tut7, Tvp23a, Tvp23b, Twf1, Twf2, Twnk, Twsg1, Txk,
Txlna, Txlnb, Txlng, Txn1, Txn2, Txndc11, Txndc12, Txndc15, Txndc16, Txndc17, Txndc5, Txndc9, Txnip, Txnl1, Txnl4a, Txnl4b, Txnrd1, Txnrd2, Txnrd3, Tyms, Tyr, Tyro3, Tyrobp, Tysnd1, Tyw1,
Tyw2, Tyw3, Tyw5, Tzmp1, U2af1, U2af1l4, U2af2, U2surp, Uaca, Uap1, Uap1l1, Uba1, Uba2, Uba3, Uba5, Uba52, Uba6, Uba7, Ubac1, Ubac2, Ubald1, Ubald2, Ubap1, Ubap2, Ubap2l,
Ubash3a, Ubash3b, Ubb, Ubc, Ube2a, Ube2b, Ube2c, Ube2d1, Ube2d2a, Ube2d3, Ube2e1, Ube2e2, Ube2e3, Ube2f, Ube2fb, Ube2g1, Ube2g2, Ube2h, Ube2i, Ube2j1, Ube2j2, Ube2k, Ube2l3, Ube2l6, Ube2m,
Ube2n, Ube2o, Ube2q1, Ube2q2, Ube2ql1, Ube2r2, Ube2s, Ube2t, Ube2v1, Ube2v2, Ube2w, Ube2z, Ube3a, Ube3b, Ube3c, Ube3d, Ube4a, Ube4b, Ubfd1, Ubiad1, Ubl3, Ubl4a, Ubl5, Ubl7, Ublcp1,
Ubn1, Ubn2, Ubox5, Ubp1, Ubqln1, Ubqln2, Ubqln4, Ubr1, Ubr2, Ubr3, Ubr4, Ubr5, Ubr7, Ubtd1, Ubtd2, Ubxn1, Ubxn11, Ubxn2a, Ubxn2b, Ubxn4, Ubxn6, Ubxn7, Ubxn8, Uchl1, Uchl3,
Uchl5, Uck1, Uck2, Uckl1, Ucma, Ucn, Ucp1, Ucp2, Ucp3, Uevld, Ufd1, Ufl1, Ufm1, Ufsp1, Ufsp2, Ugcg, Ugdh, Uggt1, Uggt2, Ugp2, Ugt1a6a, Ugt1a6b, Ugt8a, Uhmk1, Uhrf1,
Uhrf2, Uimc1, Ulbp1, Ulk1, Ulk2, Ulk3, Ulk4, Umad1, Umps, Unc119, Unc119b, Unc13a, Unc13b, Unc13d, Unc45a, Unc50, Unc5a, Unc5b, Unc5c, Unc5cl, Unc5d, Unc79, Unc80, Unc93b1, Ung,
Unk, Unkl, Upf1, Upf2, Upf3a, Upf3b, Upk1a, Upk1b, Upk2, Upk3bl, Upp1, Upp2, Uprt, Uqcc1, Uqcc2, Uqcc3, Uqcc4, Uqcc5, Uqcc6, Uqcr10, Uqcr11, Uqcrb, Uqcrc1, Uqcrc2, Uqcrfs1,
Uqcrh, Uqcrq, Urb1, Urb2, Urgcp, Uri1, Urm1, Urod, Uros, Usb1, Use1, Usf1, Usf2, Usf3, Ush1c, Ush1g, Ush2a, Ushbp1, Uso1, Usp1, Usp10, Usp12, Usp13, Usp14, Usp15,
Usp16, Usp18, Usp19, Usp2, Usp20, Usp21, Usp22, Usp24, Usp25, Usp26, Usp27x, Usp28, Usp3, Usp30, Usp31, Usp32, Usp33, Usp34, Usp35, Usp36, Usp37, Usp38, Usp39, Usp4, Usp40,
Usp42, Usp43, Usp45, Usp46, Usp47, Usp48, Usp49, Usp5, Usp53, Usp54, Usp6nl, Usp8, Usp9x, Uspl1, Ust, Utf1, Utp11, Utp14a, Utp14b, Utp15, Utp18, Utp20, Utp23, Utp25, Utp3,
Utp4, Utp6, Uts2r, Uty, Uvrag, Uvssa, Uxs1, Uxt, Vac14, Vamp1, Vamp2, Vamp3, Vamp4, Vamp5, Vamp8, Vangl1, Vangl2, Vapa, Vapb, Vars1, Vars2, Vash1, Vash2, Vasp, Vat1,
Vat1l, Vav1, Vav2, Vav3, Vax2, Vbp1, Vcam1, Vcan, Vcf1, Vcf2, Vcl, Vcp, Vcpip1, Vcpkmt, Vdac1, Vdac2, Vdac3, Vdr, Vegfa, Vegfb, Vegfc, Vegfd, Vezf1, Vezt, Vgf,
Vgll2, Vgll3, Vgll4, Vhl, Vil1, Vill, Vim, Vip, Vipas39, Vipr2, Virma, Vkorc1, Vkorc1l1, Vldlr, Vma12, Vma21, Vma22, Vmac, Vmn1r4, Vmn1r45, Vmp1, Vnn3, Vopp1, Vpreb1a, Vps11,
Vps13a, Vps13b, Vps13c, Vps13d, Vps16, Vps18, Vps25, Vps26a, Vps26b, Vps26c, Vps28, Vps29, Vps33a, Vps33b, Vps35, Vps35l, Vps36, Vps37a, Vps37b, Vps37c, Vps37d, Vps39, Vps41, Vps45, Vps4a,
Vps4b, Vps50, Vps51, Vps52, Vps53, Vps54, Vps72, Vps8, Vps9d1, Vrk1, Vrk2, Vrk3, Vsig10, Vsir, Vstm2a, Vstm2b, Vstm2l, Vstm4, Vstm5, Vta1, Vti1a, Vti1b, Vwa1, Vwa2, Vwa3a,
Vwa3b, Vwa5a, Vwa5b2, Vwa8, Vwc2, Vwc2l, Vwf, Wac, Wapl, Wars1, Wars2, Was, Wasf1, Wasf2, Washc1, Washc2, Washc3, Washc4, Washc5, Wasl, Wbp1, Wbp11, Wbp1l, Wbp2, Wbp2nl,
Wbp4, Wdcp, Wdfy1, Wdfy2, Wdfy3, Wdfy4, Wdhd1, Wdpcp, Wdr1, Wdr11, Wdr12, Wdr13, Wdr17, Wdr18, Wdr19, Wdr24, Wdr25, Wdr26, Wdr27, Wdr3, Wdr31, Wdr33, Wdr35, Wdr36, Wdr37,
Wdr38, Wdr4, Wdr41, Wdr43, Wdr44, Wdr45, Wdr45b, Wdr46, Wdr47, Wdr48, Wdr5, Wdr53, Wdr54, Wdr55, Wdr59, Wdr5b, Wdr6, Wdr62, Wdr7, Wdr70, Wdr73, Wdr74, Wdr75, Wdr76, Wdr77,
Wdr81, Wdr82, Wdr83, Wdr83os, Wdr86, Wdr89, Wdr90, Wdr91, Wdr93, Wdsub1, Wdtc1, Wee1, Wfdc10, Wfdc21, Wfdc3, Wfikkn2, Wfs1, Whamm, Whr1, Whrn, Wif1, Wipf1, Wipf2, Wipf3, Wipi1,
Wipi2, Wiz, Wls, Wnk1, Wnk2, Wnk4, Wnt1, Wnt10a, Wnt10b, Wnt11, Wnt16, Wnt2, Wnt2b, Wnt3, Wnt4, Wnt5a, Wnt5b, Wnt6, Wnt7a, Wnt7b, Wnt9a, Wnt9b, Wrap53, Wrap73, Wrn,
Wrnip1, Wsb1, Wsb2, Wscd1, Wscd2, Wtap, Wtip, Wwc1, Wwc2, Wwox, Wwp1, Wwp2, Wwtr1, Xab2, Xaf1, Xbp1, Xcl1, Xiap, Xirp1, Xk, Xkr4, Xkr5, Xkr6, Xkr8, Xlr,
Xlr3b, Xlr4a, Xndc1, Xntrpc, Xpa, Xpc, Xpnpep1, Xpnpep2, Xpnpep3, Xpo1, Xpo4, Xpo5, Xpo6, Xpo7, Xpot, Xpr1, Xrcc1, Xrcc2, Xrcc3, Xrcc4, Xrcc5, Xrcc6, Xrn1, Xrn2, Xrra1,
Xtbd1, Xxylt1, Xylt1, Xylt2, Yae1d1, Yaf2, Yap1, Yars1, Yars2, Ybey, Ybx1, Ybx2, Ybx3, Ydjc, Yeats2, Yeats4, Yes1, Yif1a, Yif1b, Yipf1, Yipf2, Yipf3, Yipf4, Yipf5, Yipf6,
Yjefn3, Yju2, Yju2b, Ykt6, Ylpm1, Yme1l1, Yod1, Ypel1, Ypel2, Ypel3, Ypel4, Ypel5, Yrdc, Ythdc1, Ythdf1, Ythdf2, Ythdf3, Ywhab, Ywhae, Ywhag, Ywhah, Ywhaq, Ywhaz, Yy1, Yy2,
Zap70, Zbbx, Zbed3, Zbed4, Zbed6, Zbp1, Zbtb1, Zbtb10, Zbtb11, Zbtb12, Zbtb14, Zbtb16, Zbtb17, Zbtb18, Zbtb2, Zbtb20, Zbtb21, Zbtb22, Zbtb24, Zbtb25, Zbtb26, Zbtb3, Zbtb32, Zbtb33, Zbtb34,
Zbtb35, Zbtb37, Zbtb38, Zbtb39, Zbtb4, Zbtb40, Zbtb41, Zbtb42, Zbtb43, Zbtb44, Zbtb45, Zbtb46, Zbtb47, Zbtb48, Zbtb49, Zbtb5, Zbtb6, Zbtb7a, Zbtb7b, Zbtb7c, Zbtb8a, Zbtb8b, Zbtb8os, Zbtb9, Zc2hc1a,
Zc2hc1c, Zc3h10, Zc3h11a, Zc3h11d, Zc3h12a, Zc3h12b, Zc3h12c, Zc3h13, Zc3h14, Zc3h15, Zc3h18, Zc3h3, Zc3h4, Zc3h6, Zc3h7a, Zc3h8, Zc3hav1, Zc3hav1l, Zc3hc1, Zc4h2, Zcchc10, Zcchc13, Zcchc14, Zcchc17, Zcchc18,
Zcchc2, Zcchc24, Zcchc4, Zcchc7, Zcchc8, Zcchc9, Zcrb1, Zcwpw1, Zdbf2, Zdhhc12, Zdhhc13, Zdhhc14, Zdhhc15, Zdhhc16, Zdhhc17, Zdhhc18, Zdhhc19, Zdhhc2, Zdhhc20, Zdhhc21, Zdhhc23, Zdhhc24, Zdhhc3, Zdhhc4, Zdhhc5,
Zdhhc6, Zdhhc7, Zdhhc8, Zdhhc9, Zeb1, Zeb2, Zer1, Zfand1, Zfand2a, Zfand2b, Zfand3, Zfand4, Zfand5, Zfand6, Zfas1, Zfat, Zfc3h1, Zfhx2, Zfhx3, Zfhx4, Zfp1, Zfp1003, Zfp1004, Zfp1005, Zfp1006,
Zfp1007, Zfp1008, Zfp101, Zfp105, Zfp106, Zfp109, Zfp11, Zfp110, Zfp111, Zfp112, Zfp113, Zfp114, Zfp119a, Zfp119b, Zfp12, Zfp120, Zfp128, Zfp13, Zfp141, Zfp142, Zfp143, Zfp146, Zfp148, Zfp157, Zfp160,
Zfp169, Zfp174, Zfp180, Zfp182, Zfp184, Zfp185, Zfp189, Zfp2, Zfp202, Zfp207, Zfp212, Zfp213, Zfp217, Zfp219, Zfp229, Zfp235, Zfp236, Zfp239, Zfp24, Zfp248, Zfp251, Zfp26, Zfp260, Zfp263, Zfp266,
Zfp267, Zfp268, Zfp27, Zfp273, Zfp275, Zfp276, Zfp277, Zfp28, Zfp280b, Zfp280c, Zfp280d, Zfp281, Zfp282, Zfp286, Zfp287, Zfp292, Zfp296, Zfp3, Zfp30, Zfp300, Zfp316, Zfp318, Zfp319, Zfp322a, Zfp324,
Zfp326, Zfp329, Zfp334, Zfp335, Zfp341, Zfp345, Zfp346, Zfp35, Zfp354a, Zfp354b, Zfp354c, Zfp358, Zfp36, Zfp362, Zfp365, Zfp367, Zfp369, Zfp36l1, Zfp36l2, Zfp36l3, Zfp37, Zfp382, Zfp383, Zfp384, Zfp385a,
Zfp385b, Zfp385c, Zfp386, Zfp39, Zfp395, Zfp397, Zfp398, Zfp40, Zfp407, Zfp408, Zfp41, Zfp410, Zfp414, Zfp418, Zfp420, Zfp422, Zfp423, Zfp426, Zfp428, Zfp429, Zfp438, Zfp442, Zfp444, Zfp446, Zfp449,
Zfp451, Zfp454, Zfp455, Zfp456, Zfp457, Zfp458, Zfp459, Zfp46, Zfp462, Zfp467, Zfp472, Zfp473, Zfp493, Zfp507, Zfp51, Zfp511, Zfp512, Zfp512b, Zfp513, Zfp516, Zfp518a, Zfp518b, Zfp521, Zfp523, Zfp524,
Zfp526, Zfp53, Zfp532, Zfp536, Zfp54, Zfp541, Zfp551, Zfp553, Zfp558, Zfp560, Zfp563, Zfp566, Zfp568, Zfp57, Zfp574, Zfp575, Zfp579, Zfp58, Zfp580, Zfp583, Zfp592, Zfp593, Zfp595, Zfp597, Zfp598,
Zfp599, Zfp60, Zfp605, Zfp606, Zfp607b, Zfp608, Zfp609, Zfp61, Zfp612, Zfp617, Zfp618, Zfp619, Zfp62, Zfp622, Zfp623, Zfp628, Zfp629, Zfp637, Zfp638, Zfp639, Zfp64, Zfp641, Zfp644, Zfp646, Zfp65,
Zfp652, Zfp653, Zfp655, Zfp658, Zfp661, Zfp663, Zfp664, Zfp667, Zfp668, Zfp672, Zfp677, Zfp68, Zfp683, Zfp687, Zfp688, Zfp689, Zfp69, Zfp691, Zfp692, Zfp696, Zfp697, Zfp7, Zfp703, Zfp704, Zfp706,
Zfp707, Zfp708, Zfp709, Zfp710, Zfp712, Zfp715, Zfp719, Zfp729a, Zfp729b, Zfp738, Zfp74, Zfp740, Zfp746, Zfp747, Zfp747l1, Zfp748, Zfp750, Zfp758, Zfp759, Zfp760, Zfp763, Zfp764, Zfp764l1, Zfp768, Zfp770,
Zfp771, Zfp772, Zfp773, Zfp777, Zfp784, Zfp786, Zfp787, Zfp788, Zfp790, Zfp791, Zfp799, Zfp800, Zfp804a, Zfp804b, Zfp808, Zfp809, Zfp81, Zfp810, Zfp811, Zfp819, Zfp82, Zfp820, Zfp821, Zfp825, Zfp827,
Zfp830, Zfp839, Zfp84, Zfp846, Zfp85, Zfp850, Zfp865, Zfp866, Zfp867, Zfp868, Zfp87, Zfp871, Zfp872, Zfp874a, Zfp874b, Zfp879, Zfp882, Zfp9, Zfp90, Zfp91, Zfp93, Zfp932, Zfp933, Zfp935, Zfp937,
Zfp938, Zfp94, Zfp940, Zfp941, Zfp942, Zfp943, Zfp944, Zfp945, Zfp946, Zfp947, Zfp948, Zfp949, Zfp950, Zfp951, Zfp952, Zfp953, Zfp954, Zfp956, Zfp958, Zfp959, Zfp960, Zfp961, Zfp963, Zfp971, Zfp972,
Zfp974, Zfp975, Zfp976, Zfp984, Zfp994, Zfp995, Zfpl1, Zfpm1, Zfpm2, Zfr, Zfr2, Zfyve1, Zfyve16, Zfyve19, Zfyve21, Zfyve26, Zfyve27, Zfyve28, Zfyve9, Zglp1, Zgpat, Zgrf1, Zhx1, Zhx2, Zhx3,
Zic1, Zic4, Zik1, Zim1, Zkscan1, Zkscan14, Zkscan16, Zkscan17, Zkscan2, Zkscan3, Zkscan4, Zkscan5, Zkscan6, Zkscan8, Zmat1, Zmat2, Zmat3, Zmat4, Zmat5, Zmiz1, Zmiz2, Zmpste24, Zmym1, Zmym2, Zmym3,
Zmym4, Zmym5, Zmym6, Zmynd10, Zmynd11, Zmynd12, Zmynd15, Zmynd19, Zmynd8, Znfx1, Zng1, Znhit1, Znhit2, Znhit3, Znhit6, Znrd2, Znrf1, Znrf2, Znrf3, Zp1, Zp3, Zp3r, Zpbp2, Zpr1, Zranb1,
Zranb2, Zranb3, Zrsr2, Zrsr2-ps1, Zscan12, Zscan2, Zscan20, Zscan21, Zscan22, Zscan25, Zscan26, Zscan29, Zscan5b, Zswim1, Zswim2, Zswim3, Zswim4, Zswim5, Zswim6, Zswim7, Zswim8, Zswim9, Zup1, Zw10, Zwilch,
Zwint, Zxdc, Zyg11b, Zyx, Zzef1, Zzz3
